GO term: 1-phosphatidylinositol-4-phosphate 5-kinase activity
Species: Danio rerio
Database: Gene Ontology annotations
Description: Catalysis of the reaction: a 1-phosphatidyl-1D-myo-inositol 4-phosphate + ATP = a 1-phosphatidyl-1D-myo-inositol 4,5-bisphosphate + ADP + H+.
Identifier: GO:0016308
Synonyms: PIP5K
Parent terms: is a phosphatidylinositol kinase activity
Aspect: molecular function
Evidence codes: IBA biological aspect of ancestor; IDA direct assay; IEA electronic annotation

Genes annotated directly (2):
- pikfyve (phosphoinositide kinase, FYVE finger containing): enables, IEA
- pip5k1aa (phosphatidylinositol-4-phosphate 5-kinase, type I, alpha, a): enables, IDA PMID:27439870; IDA PMID:29959184

Genes annotated directly: enables, IBA (5):
- pip5k1ab (phosphatidylinositol-4-phosphate 5-kinase, type I, alpha, b)
- pip5k1ba (phosphatidylinositol-4-phosphate 5-kinase, type I, beta a)
- pip5k1bb (phosphatidylinositol-4-phosphate 5-kinase, type I, beta b)
- pip5k1ca (phosphatidylinositol-4-phosphate 5-kinase, type I, gamma a)
- pip5kl1 (phosphatidylinositol-4-phosphate 5-kinase-like 1)
